Gene list: Perihilar Cholangiocarcinoma
Species: Homo sapiens
Database: Harmonizome dataset DisGeNET Gene-Disease Associations
Link: https://www.disgenet.org/browser/0/1/0/C4045991
Set type: disease
Association: gene-disease associations curated from genetic association studies
Measurement: genetic association by data aggregation from genome-wide association and other genetic association studies

Genes (40):
- AKT1 (AKT serine/threonine kinase 1)
- TCF7 (transcription factor 7)
- TP53 (tumor protein p53)
- MUL1 (mitochondrial E3 ubiquitin protein ligase 1)
- FOSB (FosB proto-oncogene, AP-1 transcription factor subunit)
- VEGFA (vascular endothelial growth factor A)
- PBRM1 (polybromo 1)
- HMGB1 (high mobility group box 1)
- PTPN3 (protein tyrosine phosphatase non-receptor type 3)
- FGFR4 (fibroblast growth factor receptor 4)
- JUND (JunD proto-oncogene, AP-1 transcription factor subunit)
- CBLL2 (Cbl proto-oncogene like 2)
- COX8A (cytochrome c oxidase subunit 8A)
- PRKN (parkin RBR E3 ubiquitin protein ligase)
- FGFR2 (fibroblast growth factor receptor 2)
- EPHB2 (EPH receptor B2)
- MTDH (metadherin)
- CD274 (CD274 molecule)
- FOS (Fos proto-oncogene, AP-1 transcription factor subunit)
- KDR (kinase insert domain receptor)
- SPRY4 (sprouty RTK signaling antagonist 4)
- ZEB1 (zinc finger E-box binding homeobox 1)
- SMAD4 (SMAD family member 4)
- LGALS3 (galectin 3)
- PDCD1 (programmed cell death 1)
- ARSA (arylsulfatase A)
- SLC2A1 (solute carrier family 2 member 1)
- CD163 (CD163 molecule)
- JUN (Jun proto-oncogene, AP-1 transcription factor subunit)
- SETD2 (SET domain containing 2, histone lysine methyltransferase)
- MAPK1 (mitogen-activated protein kinase 1)
- JUNB (JunB proto-oncogene, AP-1 transcription factor subunit)
- HIF1A (hypoxia inducible factor 1 subunit alpha)
- IL33 (interleukin 33)
- FOSL1 (FOS like 1, AP-1 transcription factor subunit)
- MDM2 (MDM2 proto-oncogene)
- IL6 (interleukin 6)
- PDPN (podoplanin)
- LCN2 (lipocalin 2)
- CUL4A (cullin 4A)
